Gene set: TBK1
Organism: Homo sapiens
Source: Enrichr library KEA 2015
Set type: substrates of a kinase
Resource: http://amp.pharm.mssm.edu/Enrichr

Genes (11):
AKT1, IRF3, IRF5, IRF7, NFKBIA, OPTN, PELI1, RELA, SQSTM1, STING1, TBK1
